glycerol-3-phosphate O-acyltransferase activity
Homo sapiens, Gene Ontology annotations

Catalysis of the reaction: an acyl-CoA + sn-glycerol 3-phosphate = a 1-acyl-sn-glycero-3-phosphate + CoA.

Identifier: GO:0004366
Parent terms: is a acyltransferase activity, transferring groups other than amino-acyl groups
Aspect: molecular function
Evidence codes: EXP inferred from experiment; IBA biological aspect of ancestor; IDA direct assay; IEA electronic annotation; IMP mutant phenotype; ISS sequence or structural similarity; TAS traceable author statement

Genes annotated directly (4):
- GPAM (glycerol-3-phosphate acyltransferase, mitochondrial): enables, EXP PMID:18238778; IMP PMID:18238778; IMP PMID:19075029; IEA; 2 more
- GPAT4 (glycerol-3-phosphate acyltransferase 4): enables, IDA PMID:18238778; TAS; IEA
- GPAT2 (glycerol-3-phosphate acyltransferase 2, mitochondrial): enables, EXP PMID:18238778; IEA; ISS; IBA
- GPAT3 (glycerol-3-phosphate acyltransferase 3): enables, IDA PMID:17170135

Shown not to apply (1):
- GPAT3 : enables, IDA PMID:19318427
